Organism: Homo sapiens
Source: ChEA3 tissue library, ovary
Content: genes co-expressed with the factor in samples of this tissue

Co-expressed genes (300):
HBP1, SINHCAF, CTNNB1, TMEM59, TIA1, SYT11, TMED10, TM9SF2, BMPR1B, PCMTD2, IRF2BP2, SKIL, MAGED2, CREB1, AZIN1, CMTM6, TMEM230, ZNF680, KLHL24, RPL18A, ARPC5, B3GNT2, H3-3A, STK17B, ZFR,
EPCAM, RBBP4, ATRAID, CD9, RASSF9, MRPL42, MAP3K13, WDR48, TBL1XR1, IFNGR2, ZNF627, STMP1, SELENOF, LYPD1, LRRC75A, POT1, TSPAN31, PPP1R15B, ARRDC3, SRP9, ING4, BST2, BKGD, PCNP, CXADR,
ZBTB44, SRPK2, ZNF394, AFTPH, ZFP36L2, SLC30A6, PPP1CB, CAPZA2, TES, HNRNPLL, ZNF148, LAMP2, LAMTOR3, ADNP, GALNT3, MLF1, ELF1, PKP2, ERGIC3, FBXL3, FBXO21, MIER1, RP11-65B7.2, TMEM50B, FBXO32,
SLPI, SLC30A7, MOB1A, DACH1, PLCG2, SPCS1, RPL15, CXCR4, SMIM14, SPAST, SMU1, TMPRSS3, CRIP1, SLC35A5, AGL, COP1, DPY19L4, SACK1A, ATP6AP2, SH3YL1, ALG10B, TMEM87A, ATP2B4, PLXDC2, ZNF512,
ZNF322, MMP7, CLDN12, TMEM260, EDEM2, PCMTD1, SOCS5, TSPAN6, STK38L, DDOST, LMBRD1, STON1, MARCHF7, RAB2A, EPM2AIP1, FRMD4B, TMEM106B, ST6GALNAC2, ERLEC1, ACKR3, ZNF559, KCTD12, ATL2, SUB1, SIX4,
ELF3, MAGT1, CLDN4, PNRC1, FOS, TMEM219, PUM2, SMIM22, NSG1, UBXN4, ABHD16A, SGPL1, MFAP2, DCUN1D1, TINF2, DNAJC19, YIPF4, YIPF1, MEAF6, NAALADL2, ZBTB33, SYPL1, TSTD1, MYNN, KIAA0040,
FZD3, NPC2, HIPK3, FPGT, UFM1, CCDC146, CLDN7, ZNF518A, GABPA, TMED4, MAGED1, MFN1, CCNT2, OST4, TRUB1, YTHDF2, PIGC, LIN7C, RPL35A, PRDX2, FUNDC2, PPP4R2, NCK1, COX5B, ARL6IP5,
OXR1, PTPRG, ZNF770, HSD17B12, TMEM209, CREB3L4, SPARC, GLRX5, SRI, FANCF, ATXN7L3B, SMPDL3B, ZNF124, WASL, SELENOP, RHBDD2, ARFIP1, GPBP1L1, BMPR2, CRIPT, COMMD6, OMA1, ZBTB41, ZNF709, ADD3,
RPS11, RPS27, CDC42, ESRP1, CREG1, ZNF626, NRSN1, NDUFB5, CCDC6, EGFL6, DUSP6, POGLUT1, NDUFB1, SERP1, LY75, CD46, ZDHHC4, NDUFA5, KLHL14, ADAM17, ATP2B1, FGD4, PDCD4, PRKCI, TCP11L2,
SLC33A1, PAN3, ZNF254, TMBIM6, CCNG2, ZNF250, NIPSNAP2, PLEKHG1, DNALI1, XIAP, RPS6, GSTK1, ETNK1, BUD31P2, ZNF33A, USP4, PDIK1L, ARHGEF3, SEC22B, IFT70B, PUM1, CALM2, SCAMP1, ZNF24, HMGN3,
FOXO1, BTG2, ZNF800, TMEM33, ATP6V1G1, C1S, NAB1, RFXANK, UBE2B, TMEM67, ZNF451, THNSL1, DOK5, MKLN1, GLUL, ZNF644, PAIP2B, CEP70, RPN2, ZNF655, IFNAR1, MTND5P23, TNFSF10, SAMHD1, TANK,
SMIM3, UBXN2B, RICTOR, SLC25A40, ADGRG2, DAAM1, MAGEH1, ZNF91, DUXAP9, PRELID3B, TMED2, FOXN2, REST, BCAT1, NCOA1, BICD1, TP53INP1, TMEM267, MDK, FAM8A1, RBMXL1, ZNF649, CCNA1, TMPRSS4, ZNF738

Transcription factor: TSC22D1 (TSC22 domain family member 1)
